Organism: Homo sapiens
Source: ChEA3 tissue library, cervix
Content: genes co-expressed with the factor in samples of this tissue

Co-expressed genes (300):
SLC10A7, ADPRM, XPA, CNOT6LP1, DHX29, KBTBD3, RPL7P25, CDIN1, PGGT1B, LARP1B, FGFR1OP2, RP11-365H23.1, UFL1, UQCRBP1, SUCLA2, RPL12P19, RP11-665C16.1, CAP1P2, CTA-85E5.6, RP3-334F4.2, RP11-278C7.1, AC007899.3, RP11-841C19.1, TMX1, ANP32AP1,
ZNF510, MTM1, C1GALT1, ZNF807P, EIF2S2P2, HACD4, RPL12P29, HMGB1P41, LYSMD3, ZNF441, AC104843.3, GUF1, EEF1B2P1, RP11-213G2.5, ACTR3P2, RP11-110J1.2, CTA-440B3.1, RP11-397P13.7, ZDHHC22, MYL6P5, RP11-334L9.1, TGS1, PYHIN1, RPS7P3, ZNF209P,
RPS15AP17, LRRC39, MBIP, RPL10AP5, DICER1, HMGB1P9, RPS6P2, RP11-1060J15.5, RP11-348M3.2, UPK3A, AC005019.2, RPL15P20, DUSP11, PCMTD1P2, NIFKP2, CTD-3066C23.1, RP11-94D20.1, CLEC4F, OR4A14P, FTLP5, RPL23AP63, ARF4P1, RP11-458I7.1, HSPA8P9, FABP5P11,
RPL12P27, RPL23AP22, H3P12, RP11-63E16.1, LOXHD1, RPS11P7, RP11-5P22.1, RPL12P26, FTOP1, PLA2G5, CENPS-CORT, SOCS4, RPL32P31, RPS3AP24, OR2C1, RPSAP21, SULT6B1, RP11-1036F1.1, UQCRFS1P2, DDX11L9, RASA2, ZFY, B4GALT6, SMC5, COIL,
FO538757.2, MT1L, ANKRD26, RP11-570G20.1, RP11-219I21.1, HPGDS, RP3-375P9.2, RP5-1068B5.1, FOXN2, SLC25A5P5, SS18, NPM1P30, FRMD4B, DNAJC28, TNFRSF8, NOC2LP2, CTLA4, TMEM210, RP11-353H3.1, TRPM6, UBE2QL1, SNHG33, KIAA1586, ZNF33A, RP11-129B9.1,
BLOC1S5, OSR1, RPS26P3, CALM2, RP11-159H3.1, DNAJB14, FAM204A, RBBP9, MUC15, IL1RAP, PPP1R12A, RPS15AP12, HOPX, COMMD8, ATG4A, SEZ6, ANKRD49, VRTN, EDEM3, ERV3-1, TENT4B, GNAI3, EN2, EEF1DP3, SLC6A4,
ETFRF1, CNEP1R1, ARL5A, VEZT, UTP6, MAP3K2, CD300LG, RP11-331F4.4, ZNF136, KCNAB1, DDX10, MFSD8, SLC9B1, ZNF157, VCPKMT, RP3-340H11.2, ERGIC2, CCNE2, RP11-3K24.3, CEP78, STXBP3, ATP13A3, TBC1D19, RP11-6C10.1, NAA35,
ADTRP, SNX13, NAP1L6P, FUCA1, C1GALT1C1, BET1, RLIG1, STAG3L4, KLHL28, CRLF3, ZNF644, ZNF148, HYAL4, BRD10, RPP30, RP11-8J23.1, RP4-635E18.9, AL353662.1, ZNF680, ZNF675, RPL6P30, RNF7, TAF1A, TRIM71, RALGAPA1P1,
RP11-356O24.1, EPS15, FPGT, DCP2, RPL21P8, KIF16B, ZMYM2, ZNF180, RNF14, ACTR6, PPM1A, TMEM65, ZNF654, MOSPD2, EEF1AKMT2, NIPSNAP3A, TOPORS, VRK1, RP11-1396O13.2, TPK1, DCAF13, DCUN1D1, CLOCK, RPL6P12, ATAD2B,
ZNF292, ZNF678, LL22NC03-80A10.6, RPL23AP48, SP4, C2orf69, NUDCD1, EBI3, CEPT1, PDCD10, TDRD3, VPS36, TRIP11, RP11-371E8.4, PSMB3P2, RP11-120B7.1, RP13-926M18.1, FGD6, HAUS1, DENND1B, ISLR2, RPL11P5, WDR41, ANKRD10, ZNF468,
HCFC2, LRRC34, P2RY10, NEMF, TBL1XR1, CBR4, PRIMPOL, ZNF260, HELZ, AC006539.2, NEDD1, SLC9A7P1, SLC35B3, ARMC8, GAS2L3, OSTF1, RP11-697N18.1, ANKRD30BP2, TNFSF18, TRMT61B, MINDY2, P2RY14, GTF2H2, FBXO34, RPL30P14,
PPWD1, KRT26, PEX13, RMI1, RPL36AP13, GSKIP, RPS4XP5, GOLT1B, LMBRD1, RRM2B, CLP1, DUSP18, SCFD1, MIER1, STK4, RFC1, RSBN1L, FCRL3, ZNF841, RP11-849F2.10, FYTTD1, MTBP, WASHC4, ZNF391, RP11-558O12.1

Transcription factor: ZNF484 (zinc finger protein 484)
